sodium ion transport
Bos taurus, Gene Ontology annotations

The directed movement of sodium ions (Na+) into, out of or within a cell, or between cells, by means of some agent such as a transporter or pore.

Identifier: GO:0006814
Synonyms: sodium transport
Parent terms: is a metal ion transport
Child terms with annotated genes: renal sodium ion transport (10); sodium ion transmembrane transport (131)
Aspect: biological process
Evidence codes: IBA biological aspect of ancestor; IDA direct assay; IEA electronic annotation; ISS sequence or structural similarity

Genes annotated directly (4):
- CNGA3 (cyclic nucleotide gated channel subunit alpha 3): involved in, IDA PMID:7512693; IDA PMID:8170936
- CNGB1 (cyclic nucleotide gated channel subunit beta 1): involved in, IDA PMID:10352032
- CNGA1 (cyclic nucleotide gated channel subunit alpha 1): involved in, IDA PMID:10352032
- SLC38A7 (solute carrier family 38 member 7): involved in, ISS; IEA

Genes annotated directly: involved in, IEA (43):
SLC9A2, SCNN1B, SLC10A7, ASIC3, ATP1B2, SLC9A6, ATP4B, SCN4A, ATP1B1, SLC4A11, SCN1B, ASIC4, TMEM43, SLC9A9, SCN10A, KCNQ1, SCN2A, SCNN1D, ATP1B4, COMMD3, SLC9A8, ASIC2, ATP1B3, SCN11A, SCN5A,
SCNN1A, SCN1A, SCN8A, ASIC1, SLC9A1, ASIC5, SCN7A, SLC9A5, SLC34A3, SLC9A4, SCN4B, SCN3B, SCN9A, SCNN1G, SLC9A3, SLC9B2, SLC9A7, LOC518911

Genes annotated directly: involved in, IBA (5):
CATSPER3, CATSPER4, SLC5A12, SLC5A5, SLC5A6

Genes annotated directly: involved in, ISS (4):
SLC8A1, SLC4A4, CNGA2, PKD2

Further genes annotated to more specific terms (93):
- KLHL3 (kelch like family member 3)
- SLC9C1 (solute carrier family 9 member C1)
- KCNK9 (potassium two pore domain channel subfamily K member 9)
- E1BHC0
- OSR1 (odd-skipped related transcription factor 1)
- SLC6A9 (solute carrier family 6 member 9)
- SLC6A2 (solute carrier family 6 member 2)
- SLC24A1 (solute carrier family 24 member 1)
- SLC4A9 (solute carrier family 4 member 9)
- WNK1 (WNK lysine deficient protein kinase 1)
- HCN3 (hyperpolarization activated cyclic nucleotide gated potassium channel 3)
- NALCN (sodium leak channel, non-selective)
- SLC6A11 (solute carrier family 6 member 11)
- GH1 (growth hormone 1)
- TRPM5 (transient receptor potential cation channel subfamily M member 5)
- GRIN2A (glutamate ionotropic receptor NMDA type subunit 2A)
- WNK4 (WNK lysine deficient protein kinase 4)
- ATP4A (ATPase H+/K+ transporting subunit alpha)
- SLC38A5 (solute carrier family 38 member 5)
- SLC41A1 (solute carrier family 41 member 1)
- SLC4A10 (solute carrier family 4 member 10)
- SLC6A17 (solute carrier family 6 member 17)
- HCN2 (hyperpolarization activated cyclic nucleotide gated potassium and sodium channel 2)
- SLC24A4 (solute carrier family 24 member 4)
- SLC6A3 (solute carrier family 6 member 3)
- CHP1 (calcineurin like EF-hand protein 1)
- TRPM4 (transient receptor potential cation channel subfamily M member 4)
- EDNRA (endothelin receptor type A)
- SLC13A1 (solute carrier family 13 member 1)
- TPCN1 (two pore segment channel 1)
- SLC5A3 (solute carrier family 5 member 3)
- SLC24A2 (solute carrier family 24 member 2)
- HCN4 (hyperpolarization activated cyclic nucleotide gated potassium channel 4)
- SLC6A4 (solute carrier family 6 member 4)
- WNK3 (WNK lysine deficient protein kinase 3)
- KCNK1 (potassium two pore domain channel subfamily K member 1)
- SLC13A2 (solute carrier family 13 member 2)
- CNNM4 (cyclin and CBS domain divalent metal cation transport mediator 4)
- SLC6A15 (solute carrier family 6 member 15)
- SLC24A5 (solute carrier family 24 member 5)
- SLC6A20 (solute carrier family 6 member 20)
- MCOLN1 (mucolipin TRP cation channel 1)
- SLC6A1 (solute carrier family 6 member 1)
- SLC5A9 (solute carrier family 5 member 9)
- GRIN1 (glutamate ionotropic receptor NMDA type subunit 1)
- SLC6A13 (solute carrier family 6 member 13)
- SLC6A19 (solute carrier family 6 member 19)
- SLC4A5 (solute carrier family 4 member 5)
- SLC6A8 (solute carrier family 6 member 8)
- ATP1A2 (ATPase Na+/K+ transporting subunit alpha 2)
- HCN1 (hyperpolarization activated cyclic nucleotide gated potassium channel 1)
- LOC785933 (orphan sodium- and chloride-dependent neurotransmitter transporter NTT5)
- SLC17A6 (solute carrier family 17 member 6)
- SLC13A4 (solute carrier family 13 member 4)
- ATP1A4 (ATPase Na+/K+ transporting subunit alpha 4)
- KCNK3 (potassium two pore domain channel subfamily K member 3)
- PKD2L1 (polycystin 2 like 1, transient receptor potential cation channel)
- SLC5A10 (solute carrier family 5 member 10)
- SLC6A6 (solute carrier family 6 member 6)
- SLC5A1 (solute carrier family 5 member 1)
- SLC20A1 (solute carrier family 20 member 1)
- SLC34A2 (solute carrier family 34 member 2)
- SLC13A5 (solute carrier family 13 member 5)
- EDNRB (endothelin receptor type B)
- SLC20A2 (solute carrier family 20 member 2)
- SLC34A1 (solute carrier family 34 member 1)
- TPCN2 (two pore segment channel 2)
- SLC12A2 (solute carrier family 12 member 2)
- SLC17A7 (solute carrier family 17 member 7)
- SLC28A3 (solute carrier family 28 member 3)
- SLC38A2 (solute carrier family 38 member 2)
- SLC6A5 (solute carrier family 6 member 5)
- A0AAA9TJD5
- NALF1 (NALCN channel auxiliary factor 1)
- SLC5A11 (solute carrier family 5 member 11)
- UNC80 (unc-80 homolog, NALCN channel complex subunit)
- SLC4A8 (solute carrier family 4 member 8)
- SLC4A7 (solute carrier family 4 member 7)
- SLC8A2 (solute carrier family 8 member A2)
- LOC515755 (solute carrier family 6 (neurotransmitter transporter, glycine), member 9-like)
- SLC17A2 (solute carrier family 17 member 2)
- OXSR1 (oxidative stress responsive kinase 1)
- EDN1 (endothelin 1)
- SLC12A3 (solute carrier family 12 member 3)
- ATP1A3 (ATPase Na+/K+ transporting subunit alpha 3)
- SLC13A3 (solute carrier family 13 member 3)
- SLC24A3 (solute carrier family 24 member 3)
- SLC8A3 (solute carrier family 8 member A3)
- ATP1A1 (ATPase Na+/K+ transporting subunit alpha 1)
- LOC785907 (orphan sodium- and chloride-dependent neurotransmitter transporter NTT5-like)
- SLC12A1 (solute carrier family 12 member 1)
- ATP12A (ATPase H+/K+ transporting non-gastric alpha2 subunit)
- A0AAA9TVX6
